Organism: Xenopus tropicalis
Source: Gene Ontology annotations
Aspect: biological process
Evidence codes: IBA biological aspect of ancestor; IEA electronic annotation; ISS sequence or structural similarity

Genes annotated directly (1):
- ubiad1 (UbiA prenyltransferase domain containing 1): acts upstream of or within, ISS; IEA | involved in, IBA

GO term: menaquinone biosynthetic process
The chemical reactions and pathways resulting in the formation of any of the menaquinones. Structurally, menaquinones consist of a methylated naphthoquinone ring structure and side chains composed of a variable number of unsaturated isoprenoid residues. Menaquinones that have vitamin K activity and are known as vitamin K2.
Identifier: GO:0009234
Synonyms: menaquinone anabolism; menaquinone biosynthesis; menaquinone formation; menaquinone synthesis; menatetrenone biosynthesis; menatetrenone biosynthetic process
Parent terms: is a menaquinone metabolic process; is a ketone biosynthetic process
